Compound: Triclocarban
Species: Homo sapiens
Database: DSigDB
Evidence: PubChem bioassay activity

Targets (19):
- AHR (aryl hydrocarbon receptor): Potency 2.158 uM; AhR Potency (uM) 2.43365 uM; AhR Potency (uM) 2.51601 uM; Potency 2.7306 uM
- AR (androgen receptor): Potency 4.3641 uM; Potency 6.007 uM; Potency 13.6854 uM; Potency 43.0572 uM
- CYP19A1 (cytochrome P450 family 19 subfamily A member 1): Potency 9.6393 uM; Potency 13.6854 uM
- DRD1 (dopamine receptor D1)
- ESR1 (estrogen receptor 1): Ratio Potency (uM) 0.977004 uM; Potency 3.4665 uM; ER Potency (uM) 11.4358 uM; Potency 13.3332 uM
- HCRTR1 (hypocretin receptor 1)
- HTT (huntingtin): Potency 11.2202 uM
- IL1B (interleukin 1 beta)
- MDM2 (MDM2 proto-oncogene)
- MDM4 (MDM4 regulator of p53)
- NFE2L2 (NFE2 like bZIP transcription factor 2): Ratio Potency (uM) 1.7903 uM; Ratio Potency (uM) 2.15797 uM
- NLRP3 (NLR family pyrin domain containing 3): IC50_Mean 0.805 uM; IC50_Mean 1.49 uM
- PPARD (peroxisome proliferator activated receptor delta): Potency 19.4056 uM
- RXRA (retinoid X receptor alpha): Potency 10.0 uM
- SMAD3 (SMAD family member 3): Potency 3.1623 uM; Potency 5.1735 uM
- TAAR1 (trace amine associated receptor 1)
- TDP1 (tyrosyl-DNA phosphodiesterase 1): Potency 0.8414 uM; Potency 1.1886 uM; Potency 2.5119 uM; Potency 2.9093 uM
- TRA (T cell receptor alpha locus)
- TSHR (thyroid stimulating hormone receptor)
